autosomal recessive cutis laxa type IIIB
Homo sapiens, Alliance of Genome Resources disease annotations

An autosomal recessive cutis laxa type III that has material basis in homozygous or compound heterozygous mutation in the PYCR1 gene on chromosome 17q25.

Identifier: DOID:0070138
Synonyms: ARCL3B; De Barsy syndrome B
Parent terms: is a autosomal recessive cutis laxa type III
Evidence codes: IAGP association of genotype and phenotype

Associated genes (1):
- PYCR1 (pyrroline-5-carboxylate reductase 1): implicated, IAGP
